# hsa-miR-4327

Organism: Homo sapiens
Source: Harmonizome dataset TargetScan Predicted Nonconserved microRNA Targets
Set type: microRNA
Association: target gene-microRNA associations predicted using nonconserved miRNA seed sequences
Measurement: association by computational motif search

Genes (249):
HDAC8 KMT2E SIMC1 EIF5A2 ADAM20 ATP6V0D2 AKAP3 ZNF439 ARHGAP25 DOCK8-AS1 HBG1 HBG2 ADGRG6 TTR CLEC6A SLC17A6 ZNF700 SLC20A1 SLC51B PLA2G12B VAMP4 CCL20 BAAT TRAPPC13 PLRG1
SLC37A3 UTP6 ZNF677 ISCU SLC12A8 PEX5L PABIR3 FGL2 AGT SERPINA10 FBXL4 CD33 NUP42 ARL5A PGM5 CLEC4D ADCYAP1 KRTAP1-3 CCNJL VANGL1 ATOH7 TRAPPC9 PKN2 LBR EGFLAM
SLC16A9 CCR2 ADPRH SYN2 PGAP1 CDC6 CDC14B SEPTIN6 PRCP ZNF763 ZNF264 GRP TENT5A TCF12 ARHGEF33 TMED3 ERCC4 KCNS1 GRIP1 CXCL3 MRPL9 YWHAE RPL13A C16orf46 CATSPERB
ZNF20 DDB2 TMEM81 PCNP NOX4 GRAMD2B EHF LINC03042 NAA30 DLC1 TLCD3A C17orf78 DOCK8 MAPK8IP3 TEKT4P2 ADD2 SOX9 TMEM120B NIPAL3 UGGT1 TP53 PCSK6 KLF9 DIAPH2 MDGA2
NUDT21 CCDC83 IFRD1 DDAH1 TVP23B INPPL1 NKAIN1 ZSCAN31 SHROOM4 BNC1 KCNH1 JADE2 IGSF23 ZNF440 SLC29A3 TMEM54 TRAF5 INCENP C1orf115 ARAP2 VPS13B ABAT KDSR TUFT1 CEP19
CACNA1G APOL6 TSPO2 STC2 TVP23C PRL NOTCH1 NLGN4Y MAGEA6 ERP44 HAPLN4 STS RAB31 NEBL CHP2 HMOX2 BPNT2 ZNF488 IPO5 ENOX2 CFLAR CREBBP VAMP3 TAPBP IFNGR1
ZNF415 P2RY8 MAGEA3 ABCC4 FAM76A MLANA ABCG1 INPP5B PARD6B MYADM FNDC3B CDCA5 FILIP1 BOD1L1 SRBD1 DLG1 MIEF2 ATXN1L FAF2 GPC5 TNRC18 HMGCLL1 FRG2 DGAT1 SUFU
ALDH3A2 GFI1 NEFL NLGN4X CHRNA5 IFNK KCNA6 UROC1 RPP38-DT CBFB NAPG NDST1 RAB18 ZNF831 ICAM1 MAPK9 RPS24 DCTPP1 THEM6 BEND7 FMN1 FRG2C TUSC2 SRP19 SPATA13
CAT YAF2 NFYB C8B FAM13B CSKMT FLNB ZNF382 SYT4 ATL3 ARSB SLC17A4 SMG9 SAR1A HDX FNDC3A U2SURP TRIM13 STOML1 NIBAN1 PFDN1 SCYL2 LYRM7 OR6A2 BBS7
CYTH4 KRTAP26-1 PEX26 PBLD PCDHA10 TRIM37 PCDHA11 SREBF1 PCDHAC1 LIMK2 ALDH1A3 POLR1B PCDHA13 PCDHA8 PCDHA5 PCDHA4 PCDHA7 PCDHA6 PCDHA1 PCDHA3 PCDHA2 PCDHAC2 PCDHA12 PCDHA9

Link: http://www.targetscan.org/cgi-bin/targetscan/vert_70/targetscan.cgi?mirg=hsa-miR-4327
